# KMT2A (lysine methyltransferase 2A)

Organism: Homo sapiens
Source: DoRothEA
Confidence scale: A (highest, curated) to E (lowest, predicted from motifs or co-expression)

Confidence A, positive mode of regulation (11):
- HOXC8 (homeobox C8)
- FOXC2 (forkhead box C2)
- HOXA10 (homeobox A10)
- HOXA1 (homeobox A1)
- MEIS1 (Meis homeobox 1)
- HOXA13 (homeobox A13)
- HOXA7 (homeobox A7)
- FOXC1 (forkhead box C1)
- CDKN1B (cyclin dependent kinase inhibitor 1B)
- HOXA11 (homeobox A11)
- HOXA9 (homeobox A9)
